Organism: Gallus gallus
Source: Gene Ontology annotations
Aspect: cellular component
Evidence codes: IEA electronic annotation

Genes annotated directly (1):
- DRC3 (dynein regulatory complex subunit 3): located in, IEA

Further genes annotated to more specific terms (19):
TEKT2, ENKUR, TEKT5, EFHB, MNS1, CFAP161, CIMIP2C, DUSP3, PIERCE1, CFAP45, EFHC2, SPACA9, CFAP77, SPMIP6, CFAP68, TENT5C, MAFIP, RIBC2, NME7

GO term: axonemal doublet microtubule
A cellular anatomical entity that is part of an axoneme consisting of a doublet microtubule.
Identifier: GO:0097545
Synonyms: axonemal outer doublet; axoneme outer doublet
Parent terms: is a cellular anatomical structure; part of axoneme
Child terms with annotated genes: A axonemal microtubule (17); axonemal microtubule doublet inner sheath (19)
